Organism: Homo sapiens
Source: Harmonizome dataset HPO Gene-Disease Associations
Set type: phenotype
Association: gene-phenotype associations by mapping disease genes to disease phenotypes
Measurement: association by data aggregation

Genes (97):
- PTCH1 (patched 1)
- MT-CO2 (mitochondrially encoded cytochrome c oxidase II)
- CHRNA7 (cholinergic receptor nicotinic alpha 7 subunit)
- NDN (necdin, MAGE family member)
- SLC6A8 (solute carrier family 6 member 8)
- SMC3 (structural maintenance of chromosomes 3)
- TBL2 (transducin beta like 2)
- NIPBL (NIPBL cohesin loading factor)
- FMR1 (fragile X messenger ribonucleoprotein 1)
- GNE (glucosamine (UDP-N-acetyl)-2-epimerase/N-acetylmannosamine kinase)
- MT-ND5 (mitochondrially encoded NADH dehydrogenase 5)
- UFD1 (ubiquitin recognition factor in ER associated degradation 1)
- UPF3B (UPF3B regulator of nonsense mediated mRNA decay)
- DYM (dymeclin)
- SEMA3E (semaphorin 3E)
- SPRED1 (sprouty related EVH1 domain containing 1)
- RFC2 (replication factor C subunit 2)
- MT-TL1 (mitochondrially encoded tRNA leucine 1 (UUA/G))
- IGF1 (insulin like growth factor 1)
- SOBP (sine oculis binding protein homolog)
- HSPG2 (heparan sulfate proteoglycan 2)
- BCR (BCR activator of RhoGEF and GTPase)
- TMCO1 (transmembrane and coiled-coil domains 1)
- MT-TW (mitochondrially encoded tRNA tryptophan)
- VPS13A (vacuolar protein sorting 13 homolog A)
- GP1BB (glycoprotein Ib platelet subunit beta)
- PIEZO2 (piezo type mechanosensitive ion channel component 2)
- TBX1 (T-box transcription factor 1)
- MT-ND6 (mitochondrially encoded NADH dehydrogenase 6)
- MT-CO3 (mitochondrially encoded cytochrome c oxidase III)
- HDAC8 (histone deacetylase 8)
- TSC1 (TSC complex subunit 1)
- MT-TS2 (mitochondrially encoded tRNA serine 2 (AGU/C))
- RAD21 (RAD21 cohesin complex component)
- ELN (elastin)
- STS (steroid sulfatase)
- AUH (AU RNA binding methylglutaconyl-CoA hydratase)
- FGD1 (FYVE, RhoGEF and PH domain containing 1)
- GTF2IRD1 (GTF2I repeat domain containing 1)
- IKBKG (inhibitor of nuclear factor kappa B kinase regulatory subunit gamma)
- SATB2 (SATB homeobox 2)
- PCNT (pericentrin)
- MT-TF (mitochondrially encoded tRNA phenylalanine)
- NSUN2 (NOP2/Sun RNA methyltransferase 2)
- CHD7 (chromodomain helicase DNA binding protein 7)
- ARVCF (ARVCF delta catenin family member)
- OPHN1 (oligophrenin 1)
- NBN (nibrin)
- CC2D1A (coiled-coil and C2 domain containing 1A)
- MBD5 (methyl-CpG binding domain protein 5)
- ZDHHC9 (zDHHC palmitoyltransferase 9)
- NDP (norrin cystine knot growth factor NDP)
- MLH1 (mutL homolog 1)
- SNRPN (small nuclear ribonucleoprotein polypeptide N)
- LIG4 (DNA ligase 4)
- SH2B1 (SH2B adaptor protein 1)
- THRB (thyroid hormone receptor beta)
- LHCGR (luteinizing hormone/choriogonadotropin receptor)
- MT-TS1 (mitochondrially encoded tRNA serine 1 (UCN))
- BAZ1B (bromodomain adjacent to zinc finger domain 1B)
- MT-TQ (mitochondrially encoded tRNA glutamine)
- MT-ND1 (mitochondrially encoded NADH dehydrogenase 1)
- PRKCG (protein kinase C gamma)
- MSH6 (mutS homolog 6)
- MT-ND4 (mitochondrially encoded NADH dehydrogenase 4)
- TSC2 (TSC complex subunit 2)
- FLII (FLII actin remodeling protein)
- AASS (aminoadipate-semialdehyde synthase)
- PAH (phenylalanine hydroxylase)
- ASPM (assembly factor for spindle microtubules)
- PLA2G6 (phospholipase A2 group VI)
- CRKL (CRK like proto-oncogene, adaptor protein)
- SRCAP (Snf2 related CREBBP activator protein)
- MED12 (mediator complex subunit 12)
- MSH2 (mutS homolog 2)
- CREBBP (CREB binding lysine acetyltransferase)
- GRIN2A (glutamate ionotropic receptor NMDA type subunit 2A)
- DHCR7 (7-dehydrocholesterol reductase)
- GTF2I (general transcription factor IIi)
- OCRL (OCRL inositol polyphosphate-5-phosphatase)
- MT-CO1 (mitochondrially encoded cytochrome c oxidase I)
- MAPK1 (mitogen-activated protein kinase 1)
- LIMK1 (LIM domain kinase 1)
- COMT (catechol-O-methyltransferase)
- SMC1A (structural maintenance of chromosomes 1A)
- SIM1 (SIM bHLH transcription factor 1)
- PAK3 (p21 (RAC1) activated kinase 3)
- ABCD1 (ATP binding cassette subfamily D member 1)
- CLIP2 (CAP-Gly domain containing linker protein 2)
- HIRA (histone cell cycle regulator)
- HDAC4 (histone deacetylase 4)
- PMS2 (PMS1 homolog 2, mismatch repair system component)
- MT-TH (mitochondrially encoded tRNA histidine)
- SLITRK1 (SLIT and NTRK like family member 1)
- GATA4 (GATA binding protein 4)
- GNAQ (G protein subunit alpha q)
- RAI1 (retinoic acid induced 1)

Set: short attention span
Reduced attention span characterized by distractibility and impulsivity but not necessarily satisfying the diagnostic criteria for attention deficit hyperactivity disorder. (Human Phenotype Ontology, HP_0000736)
Link: http://compbio.charite.de/hpoweb/showterm?id=HP:0000736
